Cell type: Memory T cell, Skin, Melanoma
Species: Homo sapiens
Database: CellMarker 2.0
Cell Ontology: CL:0000813
Papers: Combined presentation and immunogenicity analysis reveals a recurrent RAS.Q62K neoantigen in melanoma. The Journal of clinical investigation 2021 (PMID 34651586)
Tissue: Skin
Condition: Melanoma

Marker genes (4):
- CXCR6 (C-X-C motif chemokine receptor 6): review (PMID 34651586)
- ENTPD1 (ectonucleoside triphosphate diphosphohydrolase 1): reported as CD39; review (PMID 34651586)
- ITGAE (integrin subunit alpha E): review (PMID 34651586)
- KLRB1 (killer cell lectin like receptor B1): review (PMID 34651586)
